trpm8
Homo sapiens, Harmonizome dataset GeneRIF Biological Term Annotations

transient receptor potential cation channel, subfamily M, member 8.  (NCBI Entrez Gene Database, 79054)

Set type: biological term
Association: gene-biological term associations from literature-supported statements describing functions of genes
Measurement: association by literature curation

Genes (25):
- UCP1 (uncoupling protein 1)
- TCAF2 (TRPM8 channel associated factor 2)
- CHRM3 (cholinergic receptor muscarinic 3)
- TCAF1 (TRPM8 channel associated factor 1)
- CSF2 (colony stimulating factor 2)
- AKT1 (AKT serine/threonine kinase 1)
- TNF (tumor necrosis factor)
- PIK3CA (phosphatidylinositol-4,5-bisphosphate 3-kinase catalytic subunit alpha)
- TRPM2 (transient receptor potential cation channel subfamily M member 2)
- CXCL8 (C-X-C motif chemokine ligand 8)
- LRP1 (LDL receptor related protein 1)
- IL1B (interleukin 1 beta)
- IL4 (interleukin 4)
- IL1A (interleukin 1 alpha)
- RACK1 (receptor for activated C kinase 1)
- ADRA2A (adrenoceptor alpha 2A)
- PRDM16 (PR/SET domain 16)
- HIF1A (hypoxia inducible factor 1 subunit alpha)
- TRPM8 (transient receptor potential cation channel subfamily M member 8)
- PLA2G6 (phospholipase A2 group VI)
- TRPV1 (transient receptor potential cation channel subfamily V member 1)
- TRPV2 (transient receptor potential cation channel subfamily V member 2)
- IL13 (interleukin 13)
- TRPA1 (transient receptor potential cation channel subfamily A member 1)
- IL6 (interleukin 6)
